# site

Organism: Homo sapiens
Source: Harmonizome dataset GeneRIF Biological Term Annotations
Set type: biological term
Association: gene-biological term associations from literature-supported statements describing functions of genes
Measurement: association by literature curation

Genes (2396):
A2M, AADAT, AAVS1, ABAT, ABCA1, ABCA3, ABCA4, ABCB1, ABCB11, ABCB4, ABCC2, ABCC6, ABCC8, ABCD1, ABCG1, ABCG2, ABCG5, ABCG8, ABI1, ABL1, ACACB, ACAD9, ACADL, ACADM, ACAN,
ACE, ACE2, ACHE, ACIN1, ACLY, ACO1, ACO2, ACP1, ACTN4, ACVR1B, ACY1, ADAM10, ADAM15, ADAM17, ADAM19, ADAM23, ADAM33, ADAMTS1, ADAMTS13, ADAMTS4, ADAMTS5, ADAP1, ADAR, ADARB1, ADD1,
ADGRE2, ADGRG6, ADHFE1, ADIPOQ, ADIPOR1, ADORA2A, ADORA2B, ADORA3, ADRA2A, ADRB1, ADRB2, ADRM1, ADSL, AGAP1, AGO1, AGPAT2, AGR2, AGT, AGTR1, AGTR2, AGXT, AHCY, AHR, AHSP, AICDA,
AKAP12, AKAP13, AKAP5, AKAP6, AKAP8L, AKR1A1, AKR1B1, AKR1B10, AKR1C1, AKR1C2, AKR1C3, AKR1C4, AKR1D1, AKT1, AKT2, ALAS1, ALAS2, ALB, ALCAM, ALDH1A1, ALDH3A1, ALDH5A1, ALDOA, ALG2, ALG8,
ALK, ALKBH1, ALKBH2, ALKBH3, ALKBH5, ALOX12, ALOX15, ALOX15B, ALOX5, ALOX5AP, ALPL, ALPP, ANAPC5, ANG, ANGPT1, ANGPT2, ANK1, ANK2, ANKK1, ANO1, ANO2, ANXA10, ANXA2, ANXA6, AP2B1,
AP4M1, APBA1, APBB1, APBB1IP, APC, APEX1, APLN, APLNR, APOA1, APOA2, APOA5, APOB, APOBEC1, APOBEC3A, APOBEC3C, APOBEC3G, APOC3, APOE, APOH, APOM, APP, APTX, AQP1, AQP9, AR,
AREG, ARF6, ARFGAP1, ARG1, ARHGAP21, ARHGAP33, ARHGDIA, ARID3A, ARL6IP5, ARR3, ARRB1, ARX, ASAH2, ASB15, ASH2L, ASMT, ASPA, ASPM, ASS1, ASXL2, ATAD2, ATAD3B, ATAT1, ATF1, ATF4,
ATF5, ATF6, ATG3, ATG4A, ATG4B, ATL1, ATM, ATOX1, ATP1A3, ATP2A1, ATP2A2, ATP2B1, ATP2C1, ATP5F1A, ATP5F1B, ATP6V0E2, ATP6V1B1, ATP7A, ATP7B, ATP8B1, ATR, ATXN1, ATXN3, AUH, AURKA,
AURKB, AVP, AVPR2, AXL, AZF1, AZGP1, B3GALT5, B3GLCT, B4GALT1, B4GALT7, BAAT, BACE1, BACE2, BACH1, BAG6, BAIAP2, BAK1, BANP, BAX, BAZ2A, BBC3, BBS1, BBS2, BBS4, BCAM,
BCAR1, BCHE, BCKDHB, BCL10, BCL11A, BCL2, BCL2L1, BCL2L11, BCL6, BCS1L, BDNF, BEST1, BID, BIRC5, BMI1, BMP1, BMP2, BMP7, BMPR1A, BMPR1B, BMPR2, BRAF, BRCA1, BRCA2, BRMS1,
BSG, BST2, BTG2, BTK, BTLA, BTNL2, BTRC, BUB1, BYSL, C1GALT1, C1QTNF5, C1R, C3, C3AR1, C4A, C4B, C4BPA, C5, C5AR1, C7, C8A, C8B, C8G, C9, CA1,
CA12, CA2, CA3, CA9, CABP1, CACNA1A, CACNA1B, CACNA1C, CACNG2, CADM1, CADM3, CALCA, CALCOCO2, CALCR, CALCRL, CALM1, CALR, CAMP, CAND1, CAPG, CAPN1, CAPN3, CAPNS1, CARD11, CARMIL1,
CASP1, CASP2, CASP3, CASP6, CASP7, CASP8, CASP9, CASR, CAST, CATSPER1, CAV1, CBFA2T3, CBL, CBS, CCDC122, CCK, CCKBR, CCL2, CCL20, CCL4, CCL5, CCN1, CCNA2, CCNB1, CCND1,
CCNE1, CCNY, CCR2, CCR5, CCR6, CCR7, CCT2, CD14, CD151, CD160, CD163, CD19, CD1A, CD1D, CD2, CD209, CD22, CD24, CD27, CD274, CD28, CD2AP, CD36, CD38, CD3E,
CD4, CD44, CD46, CD47, CD55, CD58, CD59, CD81, CD9, CDA, CDC20, CDC25A, CDC25B, CDC37, CDC42, CDC5L, CDC6, CDC73, CDCA3, CDCA8, CDH1, CDH17, CDH23, CDH3, CDH5,
CDHR1, CDK1, CDK11A, CDK16, CDK2, CDK5, CDK5R1, CDK8, CDK9, CDKN1A, CDKN1B, CDKN1C, CDKN2A, CDKN2D, CDX2, CEACAM1, CEBPA, CEBPB, CEBPD, CEL, CELF1, CELF4, CENPA, CEP290, CERT1,
CETP, CFB, CFD, CFH, CFHR1, CFL1, CFLAR, CFP, CFTR, CGA, CGB3, CHAT, CHD4, CHD7, CHEK1, CHEK2, CHI3L1, CHM, CHMP1B, CHMP4A, CHMP4B, CHRM1, CHRM3, CHRNA4, CHRNA5,
CHRNA7, CHRNB2, CHRNE, CHUK, CIAO2A, CIB1, CIITA, CKAP4, CLCF1, CLCN1, CLCN5, CLCN7, CLDN6, CLIC1, CLN3, CLOCK, CLRN1, CLTC, CLU, CMA1, CNBP, CNOT1, CNOT8, CNR1, CNTF,
CNTFR, COG4, COG7, COL10A1, COL11A2, COL17A1, COL18A1, COL1A1, COL1A2, COL2A1, COL3A1, COL4A4, COL4A5, COL7A1, COMP, COMT, COPS5, COX17, CP, CPA2, CPA4, CPB2, CPLX1, CPOX, CPSF1,
CPSF4, CPSF6, CPT1A, CR1, CR2, CREB1, CREB3, CREB3L2, CREBBP, CREM, CRHBP, CRLF2, CRMP1, CRP, CRTC2, CRYAA, CRYBA1, CRYBG2, CRYGB, CRYGC, CRYGD, CRYGS, CRYM, CSDE1, CSE1L,
CSF2, CSK, CSMD1, CSNK1A1, CSNK2A1, CSNK2B, CSRP1, CSTF2, CSTF2T, CTBP1, CTBS, CTCF, CTCFL, CTDNEP1, CTH, CTLA4, CTNNB1, CTNND1, CTPS1, CTPS2, CTSC, CTSD, CTSG, CTSK, CTSS,
CTTN, CUBN, CUL1, CUL4B, CUL5, CUTC, CUX1, CX3CR1, CXCL10, CXCL12, CXCL8, CXCL9, CXCR3, CXCR4, CYB5A, CYBA, CYBB, CYGB, CYLD, CYP11A1, CYP11B2, CYP17A1, CYP19A1, CYP1A1, CYP1A2,
CYP21A2, CYP24A1, CYP26A1, CYP27A1, CYP27B1, CYP2A6, CYP2C8, CYP2C9, CYP2D6, CYP2E1, CYP2J2, CYP2R1, CYP3A4, CYP46A1, CYP4F22, CYP51A1, CYP7A1, CYP7B1, CYTH2, DAB1, DACH1, DAG1, DAO, DAXX, DBF4,
DCAF17, DCLRE1B, DCN, DCPS, DCTN2, DDB1, DDB2, DDC, DDIT3, DDR2, DDT, DEFA1, DEFB1, DEFB106A, DEFB4A, DEK, DERL1, DFFA, DGKA, DGKD, DGKE, DGKZ, DHCR24, DHFR, DHX58,
DIAPH1, DICER1, DISC1, DKC1, DKK1, DLAT, DLC1, DLD, DLG1, DLG3, DLG4, DMBT1, DMC1, DMD, DNAH11, DNASE1, DNASE1L2, DNM2, DNMT1, DNMT3A, DNMT3B, DOK2, DOK7, DOLK, DOT1L,
DPP4, DPYD, DRD2, DRD3, DROSHA, DSE, DSG1, DSG2, DSPP, DST, DSTN, DUSP10, DUSP12, DUSP19, DUSP2, DUSP22, DYNLT1, DYRK1B, DYSF, E2F1, E2F2, E2F4, E2F6, ECT2, EDA,
EDAR, EDN1, EDNRB, EEF2, EEF2K, EEFSEC, EFCAB14, EGF, EGFR, EGLN1, EGR1, EGR2, EID1, EIF1AX, EIF2AK2, EIF2S1, EIF3A, EIF4A1, EIF4E, EIF4G1, EIF5B, ELANE, ELAVL1, ELF4, ELF5,
ELK1, ELL, ELL2, ELN, ELP1, EMILIN1, EMX2, ENG, ENGASE, ENPP1, ENPP2, ENPP4, ENTPD1, EP300, EPAS1, EPB41, EPHA1, EPHA2, EPHX2, EPO, EPOR, EPPIN, EPS8, ERAP1, ERBB2,
ERBB3, ERBB4, ERCC1, ERCC4, ERCC8, ERG, ERLEC1, ERO1A, ERP29, ESCO2, ESPL1, ESPN, ESR1, ESR2, ESRRA, ETF1, ETS1, ETS2, EVA1C, EVC2, EWSR1, EXO1, EXT1, EXTL2, EYA1,
EYA2, EZH2, F10, F11, F11R, F12, F13A1, F2, F2R, F2RL1, F3, F5, F7, F8, F9, FAAP24, FABP1, FABP3, FABP4, FABP6, FADD, FANCC, FANCD2, FANCI, FAS,
FASLG, FBLN1, FBN2, FBXO17, FBXO45, FBXO5, FCER1A, FCGR3A, FCGRT, FDFT1, FDPS, FECH, FEN1, FERMT1, FERMT2, FFAR1, FFAR3, FGA, FGB, FGF14, FGF18, FGF2, FGF20, FGF23, FGFBP1,
FGFR1, FGFR2, FGFR3, FGG, FGL1, FH, FHIT, FHOD1, FIBCD1, FIS1, FKBP1A, FKBP1B, FKBP5, FKBP8, FLCN, FLG, FLNA, FLNB, FLT1, FLT3, FLT3LG, FLVCR1, FMO3, FMR1, FN1,
FNTA, FNTB, FOLH1, FOS, FOSB, FOSL1, FOXA1, FOXA2, FOXA3, FOXD1, FOXL2, FOXM1, FOXO1, FOXO3, FOXO4, FOXP3, FPR1, FPR2, FRA11A, FRA1E, FSCN1P1, FSHR, FTH1, FTL, FTMT,
FTSJ1, FURIN, FUT2, FUT4, FUT6, FXN, FYB1, FYN, FZD8, G6PC1, G6PD, GAB2, GABPA, GABPB1, GABRA1, GABRB1, GABRB2, GABRB3, GABRG2, GAD1, GAD2, GADD45A, GALE, GALK1, GALK2,
GALNT1, GALNT10, GALNT2, GALNT3, GALT, GAN, GANAB, GARIN1A, GART, GAS6, GAST, GATA1, GATA2, GATA3, GATA4, GBA1, GC, GCG, GCK, GCKR, GCNT1, GCNT2, GCSH, GDAP1, GDF15,
GDF5, GEMIN2, GET1, GET3, GFAP, GFER, GFI1, GFPT1, GGCT, GGCX, GGT1, GH1, GHR, GIGYF1, GIP, GIPC1, GIPR, GJB1, GJB2, GK, GLA, GLB1, GLDC, GLI2, GLRA1,
GLRA3, GLRB, GLRX2, GLTP, GLUD1, GNA11, GNAI1, GNAQ, GNAS, GNE, GNMT, GNPTAB, GNPTG, GNRH1, GNRHR, GOLGA8F, GP1BA, GP1BB, GP6, GPBP1, GPC3, GPD2, GPHN, GPI, GPNMB,
GPR143, GPS2, GPX1, GRB2, GRIA1, GRIA2, GRIN1, GRIN2B, GRK1, GRK2, GRK5, GRM1, GRN, GSK3B, GSN, GSTA1, GSTP1, GSTT1, GTF2B, GTF2E2, GTF2H4, GTF2I, GTF2IRD1, GTF3C1, GUCA1A,
GUCY1B2, GYPA, GYPC, GYS1, GZMA, GZMB, H1-1, H1-2, H1-3, H1-4, H1-5, H19, H2AC20, H2AX, H2AZ1, H3-4, HAMP, HAO1, HAVCR1, HBA1, HBA2, HBB, HBD, HBG1, HBG2,
HBP1, HCCS, HCFC1, HCRTR1, HDAC1, HDAC3, HDAC4, HDC, HDDC3, HDGF, HERPUD1, HEXA, HFE, HGD, HGF, HHEX, HIF1A, HIF1AN, HIPK2, HJV, HLA-A, HLA-DQB1, HLA-DRB1, HLA-DRB3, HLCS,
HLF, HMBS, HMGA1, HMGA2, HMGB1, HMGB2, HMGCR, HMOX1, HMOX2, HNF1A, HNF4A, HNMT, HNRNPA1, HNRNPA2B1, HNRNPC, HNRNPD, HNRNPF, HNRNPH1, HNRNPK, HNRNPL, HNRNPR, HOTAIR, HOXA11, HOXA7, HOXA9,
HOXB5, HP, HP1BP3, HPD, HPS1, HPSE, HRAS, HS3ST1, HS3ST5, HS3ST6, HSD11B1, HSD17B1, HSD17B10, HSP90AA1, HSP90AB1, HSPA5, HSPA9, HTL, HTR1A, HTR2A, HTR2B, HTR2C, HTR3A, HTR3E, HTRA1,
HTRA2, HTT, HUWE1, HVCN1, HYAL1, IAPP, ICAM1, ICAM2, ICOSLG, IDH1, IDH3A, IDO1, IDS, IDUA, IER3, IFNA2, IFNAR1, IFNAR2, IFNB1, IFNG, IFNGR1, IFNL1, IFNL3, IGF1, IGF1R,
IGF2, IGF2BP2, IGF2R, IGFBP3, IGFBP4, IGFBP5, IGHA1, IKBKB, IKBKG, IKZF1, IL10, IL11, IL11RA, IL12B, IL12RB1, IL12RB2, IL13, IL15, IL16, IL17A, IL17RD, IL18, IL18R1, IL19, IL1A,
IL1B, IL1R1, IL1RN, IL2, IL21, IL22RA1, IL23A, IL23R, IL33, IL37, IL4, IL5, IL6, IL6R, IL7R, ILK, IMPDH1, INHBA, INPP4B, INS, INSIG2, INSL3, INSR, INTS11, INTS9,
IQGAP1, IRAK2, IRF1, IRF2, IRF3, IRS1, ISG15, ITGA11, ITGA2, ITGA2B, ITGA4, ITGA5, ITGA6, ITGA9, ITGAL, ITGAM, ITGAV, ITGAX, ITGB1, ITGB2, ITGB3, ITGB4, ITGB5, ITK, ITPR1,
ITPR3, IVL, JADE1, JAG1, JAK2, JAK3, JUN, JUNB, KAT2A, KAT2B, KAT8, KCNA5, KCNH2, KCNJ11, KCNJ2, KCNJ3, KCNK18, KCNK3, KCNMA1, KCNQ1, KCNQ2, KCNQ3, KDM1A, KDM2B, KDM4D,
KDR, KDSR, KEAP1, KEL, KHDRBS1, KHDRBS3, KHK, KHSRP, KIF11, KIF15, KIF18A, KIF5A, KIR2DL2, KIR2DL3, KIR2DS2, KIR3DL1, KIT, KITLG, KL, KLC1, KLC2, KLF1, KLF10, KLF11, KLK1,
KLK12, KLK3, KLKB1, KLRA1P, KLRK1, KMT2A, KMT2E, KMT5A, KMT5C, KNG1, KPNA1, KPNA2, KPNA5, KRAS, KRIT1, KRT20, KRT4, KRT8, L1CAM, LACRT, LALBA, LAMA3, LAMA5, LAMC2, LANCL1,
LANCL2, LARS1, LAT, LCK, LCN2, LCP2, LCT, LDLR, LDLRAP1, LEF1, LEP, LEPR, LGALS1, LGALS3, LGALS8, LGALS9, LGI1, LHB, LHX4, LIG3, LILRA2, LIM2, LIN28A, LIPE, LIPH,
LMNA, LMNB2, LMTK2, LNX1, LOC389607, LPA, LPIN1, LPL, LRP1, LRP5, LRPAP1, LRRFIP1, LRRK2, LSP1, LTB4R, LTBP3, LTBP4, LTF, LUZP6, LY96, LYL1, LYZ, MACC1, MACROH2A1, MAF1,
MAFA, MAFB, MAGEA1, MAGEA11, MAL, MALT1, MAML1, MAOA, MAOB, MAP1LC3B, MAP2, MAP2K1, MAP2K2, MAP2K4, MAP3K1, MAP3K10, MAP3K11, MAP3K3, MAP4K1, MAPK1, MAPK10, MAPK14, MAPK3, MAPRE1, MAPT,
MARK3, MASP1, MAVS, MAZ, MBD2, MBD4, MBL2, MBTPS1, MBTPS2, MC1R, MC4R, MCHR2, MCL1, MCM3AP, MCOLN1, MCTS1, MDC1, MDK, MDM2, MDM4, ME2, ME3, MECP2, MECR, MED1,
MED12, MED25, MEF2A, MEFV, MELK, MEP1B, MERTK, MET, MFF, MFN2, MGAT1, MGAT3, MGLL, MGMT, MICA, MID1, MIF, MIF4GD, MIP, MIR1-1, MIR101-1, MIR122, MIR128-2, MIR143, MIR145,
MIR146A, MIR146B, MIR148A, MIR151A, MIR155, MIR15A, MIR16-1, MIR181A1, MIR184, MIR191, MIR195, MIR200C, MIR205, MIR21, MIR212, MIR221, MIR31, MIR335, MIR34A, MIR34B, MIR34C, MIR367, MIR483, MIR491, MIR497,
MIR502, MIR510, MIR519C, MIR522, MIR885, MIR93, MIRLET7A1, MITF, MKI67, MLC1, MLF1, MLH1, MLPH, MLXIPL, MMAB, MME, MMP1, MMP10, MMP11, MMP12, MMP13, MMP14, MMP2, MMP26, MMP3,
MMP7, MMP9, MMRN1, MOCS3, MPC1, MPDZ, MPG, MPL, MPO, MPPED2, MRAP2, MRC1, MRI1, MRM3, MRPS18B, MSH2, MSH5, MST1, MSX1, MT-ND1, MTA1, MTA3, MTARC2, MTHFR, MTM1,
MTNR1A, MTOR, MTR, MTRR, MUC1, MUC2, MUC5AC, MUC8, MVK, MX1, MYB, MYBBP1A, MYBL2, MYBPC3, MYC, MYCN, MYH13, MYH9, MYL4, MYLK, MYO15A, MYO6, MYO7A, MYOC, MYOCD,
NAB1, NAGA, NAGLU, NAMPT, NAT1, NAT2, NBN, NBR1, NCF1, NCOA1, NCOA2, NCOA3, NCOR1, NCOR2, NCS1, NCSTN, NDRG1, NDRG2, NDUFA9, NEAT1, NEDD4L, NEIL1, NEIL2, NEO1, NETO2,
NF2, NFAT5, NFATC1, NFATC2, NFE2, NFIX, NFKB1, NFKB2, NFYA, NHERF1, NHERF2, NINJ2, NIT1, NKX2-1, NKX2-2, NKX3-1, NLRP12, NLRP3, NME1, NME2, NOD1, NOD2, NOL7, NOS1, NOS1AP,
NOS2, NOS3, NOTCH1, NOTCH2, NOTCH3, NOTCH4, NOX1, NOX4, NOXO1, NPC1, NPHP1, NPHP4, NPHS1, NPPC, NPR1, NPR2, NPR3, NPTXR, NPW, NQO2, NR0B1, NR0B2, NR1H3, NR1I2, NR1I3,
NR2C2, NR2F2, NR3C1, NR3C2, NR4A2, NR5A1, NRAS, NRBP1, NRF1, NTRK1, NTRK2, NTS, NUCB1, NUCLEOLIN, NUDT21, NUF2, NUP214, NUP88, NUP98, NUTF2, NXF1, OCLN, OCRL, OGA, OGG1,
OGT, ONECUT1, ONECUT2, OPA1, OPRD1, OPRM1, OPTN, ORAI1, ORC2, ORM1, ORM2, OSBP, OSBPL8, OSBPL9, OTSC1, OXCT1, OXSR1, P2RX1, P2RX2, P2RX3, P2RX4, P2RX7, P4HA1, P4HA2, P4HB,
PA2G4, PADI4, PAEP, PAH, PAK1, PAK4, PANX1, PARK7, PARN, PARP1, PARP2, PARVB, PAWR, PAX3, PAX6, PAX8, PCBP2, PCDH17, PCF11, PCGF2, PCID2, PCK1, PCNA, PCOLCE, PCSK1,
PCSK9, PDCD1, PDCD4, PDCD5, PDCD6IP, PDE2A, PDE5A, PDE6A, PDE6G, PDGFA, PDGFRA, PDGFRB, PDHA1, PDIA2, PDIA3, PDIA4, PDK1, PDK2, PDPK1, PDX1, PDXK, PECAM1, PER1, PER2, PEX14,
PEX19, PEX5, PFKFB3, PFKM, PFN1, PFN3, PGF, PGGT1B, PGR, PHGDH, PHLPP1, PHLPP2, PHOSPHO1, PHOSPHO2, PHPT1, PHYH, PI4K2A, PIGR, PIK3CG, PIK3R1, PILRA, PIN1, PINK1, PINX1, PITPNA,
PITPNM1, PKD1, PKD2, PKLR, PKN1, PKP1, PLA2G2A, PLA2G4A, PLA2G7, PLA2R1, PLAAT1, PLAG1, PLAGL1, PLAT, PLAU, PLAUR, PLB1, PLCB1, PLCB2, PLCD1, PLCD4, PLCG1, PLD1, PLD3, PLEKHB2,
PLEKHG2, PLG, PLIN4, PLK1, PLP1, PLSCR1, PLSCR4, PLTP, PMM2, PMVK, PNMT, PNP, PNPLA2, POLB, POLD1, POLD3, POLE, POLG, POLH, POLI, POLK, POLL, POLN, POLQ, POLR2A,
POLR2E, POMC, POMP, PON1, POR, POSTN, POU1F1, POU2F1, POU2F2, POU5F1, PPARA, PPARG, PPARGC1A, PPIA, PPIH, PPIL1, PPL, PPM1A, PPM1D, PPOX, PPP1CC, PPP1R12A, PPP1R12C, PPP1R13B, PPP1R13L,
PPP1R9B, PPP2CA, PPP2R2A, PPP2R2B, PPP3CA, PRDX1, PRDX2, PRDX3, PRDX4, PRDX5, PRIMA1, PRKAA1, PRKACA, PRKAR1A, PRKAR2A, PRKCA, PRKCB, PRKCE, PRKCG, PRKCI, PRKCSH, PRKDC, PRKG2, PRKN, PRL,
PRLR, PRMT1, PRMT3, PRNP, PROC, PROCR, PROKR1, PROKR2, PROM1, PROP1, PROS1, PROZ, PRPF3, PRPF31, PRPF40A, PRPH2, PRPS1, PRR11, PRSS21, PRSS50, PRTN3, PSCA, PSEN1, PSIP1, PSMB8,
PSMB9, PSMD4, PSPH, PTBP1, PTCH1, PTEN, PTGDS, PTGER2, PTGER4, PTGES, PTGES2, PTGFR, PTGIS, PTGS1, PTGS2, PTH, PTK2, PTK6, PTK7, PTPA, PTPN1, PTPN11, PTPN22, PTPN6, PTPN7,
PTPRC, PTPRS, PTTG1, PUS1, PXN, PYY, QDPR, QPCT, RAB22A, RAB3A, RAB5A, RAB9A, RAC1, RACK1, RAD51, RAD52, RAD54L2, RAE1, RAF1, RAG1, RALBP1, RAN, RANBP1, RANGAP1, RAP1A,
RAPGEF3, RARA, RARB, RARG, RASSF1, RASSF2, RB1, RBBP4, RBBP5, RBBP8, RBM4, RBP4, RBPJ, RCOR1, RCVRN, RDH10, RDX, RECQL, RECQL5, REL, RELA, RELB, REN, REST, RET,
RETN, REV3L, RFX1, RFX5, RGMA, RGS10, RGS18, RHD, RHO, RHOA, RIGI, RIPK2, RLN1, RN7SK, RNASE3, RNASEH1, RNASEH2B, RND3, RNU1-4, RNU12-2P, ROCK1, ROCK2, RPA1, RPA2, RPE65,
RPL11, RPL3, RPS18, RPS2, RPS3, RPS6KA1, RPS6KC1, RPSA, RPTOR, RRAD, RRBP1, RRM1, RRM2, RRM2B, RS1, RSF1, RSPH4A, RUNX1, RUNX1T1, RUNX2, RUNX3, RUVBL2, RXFP1, RXFP2, RXFP3,
RXRA, RYK, RYR1, RYR2, RYR3, S100A1, S100A4, S100A7A, S100A8, S100A9, S100B, S100P, SAA1, SAMHD1, SAP30, SAR1A, SATB1, SBDS, SBF2, SBSN, SCARNA2, SCFD1, SCGB1A1, SCGN, SCIN,
SCN2A, SCN4B, SCN5A, SCNN1G, SCO1, SCO2, SCP2, SCRIB, SDC1, SDC3, SDC4, SDHB, SDHC, SEC23IP, SEC31A, SEC63, SECISBP2, SELL, SELP, SELPLG, SEMA4D, SEMG1, SEPTIN7, SERINC5, SERPINA1,
SERPINA10, SERPINA4, SERPINA5, SERPINA7, SERPINB3, SERPINB5, SERPINB7, SERPINC1, SERPINE1, SERPINF1, SERPING1, SERPINH1, SETD7, SETMAR, SF1, SF3B1, SFTPC, SFTPD, SGK1, SH3D19, SHANK1, SHBG, SHC1, SHMT1, SHOC2,
SIAH1, SIGLEC10, SIGMAR1, SIK2, SIRPA, SIRT1, SIRT2, SIRT3, SKI, SKP2, SLAMF1, SLC10A1, SLC12A2, SLC12A3, SLC12A5, SLC12A6, SLC13A1, SLC14A1, SLC15A1, SLC16A2, SLC17A5, SLC18A2, SLC18A3, SLC19A1, SLC1A1,
SLC1A2, SLC20A1, SLC22A4, SLC22A5, SLC23A2, SLC25A13, SLC25A15, SLC25A2, SLC25A20, SLC26A4, SLC28A1, SLC29A3, SLC2A1, SLC2A4, SLC2A8, SLC31A1, SLC38A2, SLC40A1, SLC45A2, SLC47A1, SLC4A1, SLC5A1, SLC5A5, SLC5A6, SLC6A20,
SLC6A3, SLC6A4, SLC6A5, SLC6A8, SLC7A11, SLC7A9, SLC9A1, SLC9A2, SLC9A3, SLCO1B1, SLCO2B1, SLCO4C1, SMAD4, SMAD6, SMAD7, SMARCA4, SMARCB1, SMC1A, SMN1, SMN2, SMNDC1, SMO, SMOX, SMYD2, SNAI1,
SNCA, SNCB, SNRNP48, SNRPA, SNW1, SNX17, SNX9, SOAT1, SOAT2, SOCS1, SOCS2, SOCS3, SOD1, SOD2, SOHLH1, SOS1, SOX10, SOX2, SOX9, SP1, SP3, SPARC, SPAST, SPATA12, SPEN,
SPG7, SPHK1, SPI1, SPIDR, SPINK2, SPINK7, SPON1, SPP1, SPRED1, SPTA1, SPTB, SPTBN1, SQSTM1, SRC, SREBF1, SREBF2, SRF, SRP19, SRPK1, SRRT, SRSF1, SRSF2, SRSF3, SRSF4, SRSF5,
SRSF6, SRSF9, SRXN1, SRY, SSB, SSH1, SSRP1, SSTR2, ST14, ST6GAL1, ST7, STAB1, STAM, STAMBP, STAR, STARD7, STAT1, STAT2, STAT3, STAT5A, STAT6, STIM1, STIM2, STK11, STK17B,
STK24, STK26, STK38L, STK39, STMN1, STT3B, STX5, STXBP1, SULT1A1, SULT1A3, SUMO1, SUMO2, SUOX, SURF1, SYN3, SYNE1, SYP, SYT1, SYTL2, TAC3, TACR1, TACSTD2, TAL1, TALDO1, TAP1,
TAP2, TARDBP, TAS2R16, TAS2R4, TBC1D4, TBX19, TBX21, TBX22, TBX5, TBXA2R, TCERG1, TCF3, TCF7L2, TCIRG1, TDG, TDH, TDO2, TDP1, TEAD4, TEK, TENM1, TERF1, TERF2, TERT, TF,
TFAP2A, TFAP2C, TFE3, TFF2, TFPI2, TG, TGFB1, TGFBR2, TGM1, TGM2, TH, THBD, THBS1, THOC5, THPO, THRA, THRB, TIA1, TIAL1, TICAM1, TIFA, TIGAR, TIMD4, TIMP1, TIMP2,
TIMP3, TK1, TLE1, TLN1, TLR2, TLR3, TLR4, TMC1, TMEM185A, TMEM8B, TMOD1, TMPRSS11D, TMPRSS15, TMPRSS3, TMPRSS6, TMSB4X, TNC, TNF, TNFAIP2, TNFAIP6, TNFRSF10A, TNFRSF11B, TNFRSF13B, TNFRSF13C, TNFRSF14,
TNFRSF17, TNFRSF18, TNFRSF1A, TNFRSF1B, TNFRSF8, TNFRSF9, TNFSF10, TNFSF11, TNFSF13, TNFSF13B, TNIP1, TNK2, TNKS, TNNC1, TNNI3, TNNT2, TNP1, TNS2, TNXB, TOMM40, TOMM70, TOP1, TOP2A, TOR1A, TOX,
TP53, TP53BP1, TP53BP2, TP63, TP73, TPH1, TPH2, TPI1, TPMT, TPT1, TPX2, TRAF2, TRAF3, TRAF3IP2, TRAF6, TRAPPC2, TRAPPC8, TRAPPC9, TRD, TRDMT1, TREM1, TRIM21, TRPA1, TRPC1, TRPC6,
TRPM4, TRPM7, TRPM8, TRPV1, TRPV2, TRPV3, TRPV4, TRPV5, TSC1, TSC2, TSG101, TSHR, TSLP, TTK, TTN, TTPA, TTR, TUBB, TUBB3, TWIST1, TXN, TXNDC5, TXNRD1, TXNRD3, TYMP,
TYMS, TYR, U2AF1, U2AF2, UBE2D2, UBE2I, UBE3B, UBE4B, UBXN6, UCHL3, UCK2, UCP1, UGCG, UGDH, UGT1A1, UGT1A6, UGT2B17, UPK1A, UPP1, UROS, USB1, USF1, USF2, USH1C, USP14,
USP5, USP7, USP8, UXT, VASP, VCAN, VCL, VCP, VDAC1, VDR, VEGFA, VHL, VIM, VKORC1, VKORC1L1, VLDLR, VPS53, VSNL1, VTN, VWA2, VWF, WARS1, WAS, WASHC5, WFIKKN1,
WFS1, WIF1, WNK1, WNK4, WNT4, WNT5A, WRN, WT1, WWOX, WWTR1, XAF1, XDH, XIAP, XPA, XPC, XPO1, XPO5, XRCC5, XRCC6, YARS1, YARS2, YBX1, YBX2, YWHAB, YWHAG,
YWHAH, YWHAQ, YWHAZ, YY1, ZAP70, ZBTB16, ZBTB33, ZBTB7A, ZBTB7B, ZDHHC17, ZEB2, ZFP36, ZG16, ZG16B, ZMPSTE24, ZNF143, ZNF148, ZNF239, ZNF267, ZNF652, ZW10
